Organism: Canis lupus familiaris
Source: Gene Ontology annotations
Aspect: molecular function
Evidence codes: IEA electronic annotation

Genes annotated directly (1):
- ADCY10 (adenylate cyclase 10): enables, IEA

GO term: bicarbonate binding
Binding to bicarbonate ions (CHO3-).
Identifier: GO:0071890
Synonyms: CHO3- ion binding binding; hydrogencarbonate binding
Parent terms: is a anion binding
